# abnormal alveolar macrophage morphology

Organism: Mus musculus (genes given as human orthologs)
Source: Harmonizome dataset MPO Gene-Phenotype Associations
Set type: phenotype
Association: gene-phenotype associations from phenotyping studies of knockout mice
Measurement: association by various assays depending on phenotype

any structural anomaly of the round, granular, mononuclear phagocytes found in the alveoli of the lungs which ingest small inhaled particles resulting in degradation and presentation of the antigen to immunocompetent cells (Mammalian Phenotype Ontology, MP_0008245)

Genes (10):
- NPC2 (NPC intracellular cholesterol transporter 2)
- CMKLR1 (chemerin chemokine-like receptor 1)
- SFTPD (surfactant protein D)
- NPC1 (NPC intracellular cholesterol transporter 1)
- CSF2 (colony stimulating factor 2)
- ADGRF5 (adhesion G protein-coupled receptor F5)
- LYZ (lysozyme)
- HOXA5 (homeobox A5)
- HCK (HCK proto-oncogene, Src family tyrosine kinase)
- LIPA (lipase A, lysosomal acid type)

Link: http://www.informatics.jax.org/searches/Phat.cgi?id=MP:0008245
